# sideroblastic

Organism: Homo sapiens
Source: Harmonizome dataset GeneRIF Biological Term Annotations
Set type: biological term
Association: gene-biological term associations from literature-supported statements describing functions of genes
Measurement: association by literature curation

Genes (9):
- ABCB7 (ATP binding cassette subfamily B member 7)
- FTMT (ferritin mitochondrial)
- ALAS1 (5'-aminolevulinate synthase 1)
- SUCLA2 (succinate-CoA ligase ADP-forming subunit beta)
- JAK2 (Janus kinase 2)
- GLRX5 (glutaredoxin 5)
- PUS1 (pseudouridine synthase 1)
- SLC25A38 (solute carrier family 25 member 38)
- ALAS2 (5'-aminolevulinate synthase 2)
